# bicarbonate channel activity

Organism: Homo sapiens
Source: Gene Ontology annotations
Aspect: molecular function
Evidence codes: IDA direct assay

Enables the energy-independent facilitated diffusion of bicarbonate through a transmembrane aqueous pore or channel.

Genes annotated directly (3):
- BEST1 (bestrophin 1): enables, IDA PMID:18400985
- BEST2 (bestrophin 2): enables, IDA PMID:18400985
- BEST4 (bestrophin 4): enables, IDA PMID:18400985

Identifier: GO:0160133
Synonyms: hydrogencarbonate channel activity
Parent terms: is a bicarbonate transmembrane transporter activity; is a channel activity
